2-Aminoadipic 2-Oxoadipic Aciduria
Mus musculus, SMPDB, Enrichment Map gene sets

Identifier: SMP0000719
Note: members projected from human orthologs

Genes (13):
Acat1 Dld Aadat Echs1 Pipox Dhtkd1 Hadh Dlst Slc25a2 Aass Slc7a2 Aldh7a1 Gcdh
